Organism: Homo sapiens
Source: Alliance of Genome Resources disease annotations
Evidence codes: IAGP association of genotype and phenotype

Associated genes (1):
- PLCB1 (phospholipase C beta 1): implicated, IAGP

Disease: developmental and epileptic encephalopathy 12
A developmental and epileptic encephalopathy characterized by onset of refractory seizures in the first year of life with normal to mild developmental delay before onset of seizures but developmental regression and stagnation after seizure onset that has material basis in homozygous or compound heterozygous mutation in the PLCB1 gene on chromosome 20p12.3.
Identifier: DOID:0080459
Synonyms: DEE12; early infantile epileptic encephalopathy 12; EIEE12; PLCB1-related disorder
Parent terms: is a early infantile epileptic encephalopathy; is a autosomal recessive disease; is a developmental and epileptic encephalopathy
